Phenotype: normal growth on camptothecin
Species: Schizosaccharomyces pombe
Database: PomBase single-locus phenotype annotations
Description: A phenotype in which vegetative cell population growth is normal (i.e. indistinguishable from wild type) in a medium containing camptothecin.
Identifier: FYPO:0001690
Synonyms: normal cell population growth in presence of camptothecin; normal cell population growth on camptothecin; normal cell population growth on CPT; normal vegetative cell population growth on camptothecin
Parent terms: is a normal vegetative cell population growth

Genes whose perturbation gives this phenotype (90):
- ark1 (aurora kinase): ark1-T8 (unknown, Not assayed or wild type, cell growth assay) PMID:21712547
- cbf12 (DNA-binding transcription factor, CBF1/Su(H)/LAG-1 family Cbf12): cbf12(DBM) (amino_acid_mutation, Not assayed or wild type, cell growth assay) PMID:38482739
- cdc27 (DNA polymerase delta subunit Cdc27): cdc27-D2 (partial_amino_acid_deletion, Not assayed or wild type, cell growth assay) PMID:15576681
- cds1 (replication checkpoint kinase cds1): cds1delta (deletion, cell growth assay) PMID:38718864; cds1delta (deletion, cell growth assay) PMID:22095079
- chl1 (ATP-dependent DNA helicase Chl1): chl1delta (deletion, cell growth assay) PMID:18045993
- crb2 (DNA repair protein): crb2delta (deletion, cell growth assay) PMID:21098122; crb2-8AQ (amino_acid_mutation, Not assayed or wild type, cell growth assay) PMID:22792081
- csi1 (protein Csi1): csi1delta (deletion, cell growth assay) PMID:25795664
- ctp1 (CtIP family endonuclease): ctp1-T89A (amino_acid_mutation, Not assayed or wild type, cell growth assay) PMID:19804756; ctp1-T79A (amino_acid_mutation, Not assayed or wild type, cell growth assay) PMID:19804756; ctp1-R273A (amino_acid_mutation, Not assayed or wild type, cell growth assay) PMID:25580577; 8 more
- elg1 (DNA replication factor C complex subunit Elg1): elg1delta (deletion, cell growth assay) PMID:31149897; elg1delta (deletion, cell growth assay) PMID:16040599
- exo1 (exonuclease I Exo1): exo1delta (deletion, cell growth assay) PMID:27729451; exo1delta (deletion, cell growth assay) PMID:18854158; exo1delta (deletion, cell growth assay) PMID:25965521; 1 more
- fan1 (fanconi-associated nuclease 1): fan1delta (deletion, cell growth assay) PMID:24192486
- fml1 (ATP-dependent 3' to 5' DNA helicase): fml1delta (deletion, cell growth assay) PMID:40594858
- gih35 (ATP-dependent RNA helicase): gih35delta (deletion, cell growth assay) PMID:38673778
- gpl1 (Gpl1-Gih35-Wdr83 complex RNA-binding subunit): gpl1delta (deletion, cell growth assay) PMID:38673778
- hhp2 (serine/threonine protein kinase (CK1 family) Hhp2): hhp2-K41R (amino_acid_mutation, Not assayed or wild type, cell growth assay) PMID:39387272
- hht2 (histone H3 h3.2): hht2-H113D (amino_acid_mutation, Knockdown, cell growth assay) PMID:31584934
- hrq1 (RecQ type DNA helicase Hrq1): hrq1delta (deletion, competitive growth assay) PMID:30148840
- htb1 (histone H2B Htb1): htb1-F69L (amino_acid_mutation, Not assayed or wild type, cell growth assay) PMID:38718864; htb1-D67H (amino_acid_mutation, Not assayed or wild type, cell growth assay) PMID:40402811; htb1-D67Q (amino_acid_mutation, Not assayed or wild type, cell growth assay) PMID:40402811; 10 more
- ish1 (nuclear envelope Ish domain protein Ish1): ish1delta (deletion, cell growth assay) PMID:11751918
- lig4 (DNA repair ligase Lig4): lig4delta (deletion, cell growth assay) PMID:25965521; lig4delta (deletion, cell growth assay) PMID:21931565
- lsd1 (histone demethylase SWIRM1): lsd1-ao (amino_acid_mutation, Not assayed or wild type, cell growth assay) PMID:23260662
- lsd2 (histone demethylase SWIRM2): lsd2-ao (amino_acid_mutation, Not assayed or wild type, cell growth assay) PMID:23260662
- mdb1 (BRCT domain protein Mdb1): mdb1delta (deletion, cell growth assay) PMID:24806815
- mre11 (Mre11 nuclease): mre11-H68S (amino_acid_mutation, Not assayed or wild type, cell growth assay) PMID:18854158
- msh2 (DNA mismatch repair protein): msh2delta (deletion, cell growth assay) PMID:25795664
- mus81 (Holliday junction resolvase subunit Mus81): mus81-H189A,K192A (amino_acid_mutation, Not assayed or wild type, cell growth assay) PMID:23982516; mus81+ (wild_type, Overexpression, cell growth assay) PMID:40594858; mus81-R113A,K114A,R115A,K116A (amino_acid_mutation, Not assayed or wild type, cell growth assay) PMID:23982516
- mxr1 (peptide methionine sulfoxide reductase): mxr1delta (deletion, cell growth assay) PMID:24118096
- mxr2 (peptide-methionine (R)-S-oxide reductase Mxr2): mxr2delta (deletion, cell growth assay) PMID:24118096
- nbs1 (Mre11 complex BRCT domain subunit Nbs1): nbs1-K522A (amino_acid_mutation, Not assayed or wild type, cell growth assay) PMID:23080121; nbs1-10 (amino_acid_mutation, Not assayed or wild type, cell growth assay) PMID:29851556; nbs1-K45A (amino_acid_mutation, Not assayed or wild type, cell growth assay) PMID:19804755; 7 more
- nse1 (Smc5-6 complex ubiquitin-protein ligase E3 subunit Nse1): nse1-C199S (amino_acid_mutation, Not assayed or wild type, cell growth assay) PMID:21976700; nse1-C216S (amino_acid_mutation, Not assayed or wild type, cell growth assay) PMID:21976700
- nup131 (nucleoporin, WD repeat Nup131): nup131delta (deletion, cell growth assay) PMID:33159083
- nup132 (nucleoporin, WD repeat Nup132): nup132delta (deletion, cell growth assay) PMID:26221037
- pcf1 (histone H3-H4 chaperone, CAF assembly factor (CAF-1) complex subunit A Pcf1): pcf1delta (deletion, cell growth assay) PMID:31584934
- pcn1 (DNA polymerase delta processivity factor): pcn1-K107R (amino_acid_mutation, Not assayed or wild type, cell growth assay) PMID:34292936; pcn1-K164R (amino_acid_mutation, Not assayed or wild type, cell growth assay) PMID:34292936
- pku70 (Ku domain protein Pku70): pku70delta (deletion, cell growth assay) PMID:25965521; pku70delta (deletion, cell growth assay) PMID:21931565
- pku80 (Ku domain protein Pku80): pku80delta (deletion, cell growth assay) PMID:19150433; pku80delta (deletion, cell growth assay) PMID:18854158; pku80delta (deletion, cell growth assay) PMID:25965521; 3 more
- pli1 (SUMO E3 ligase Pli1): pli1+ (wild_type, Overexpression, cell growth assay) PMID:26221037; pli1delta (deletion, cell growth assay) PMID:21444718
- pmt3 (small ubiquitin-like modifier pmt3): pmt3-D81R (amino_acid_mutation, Not assayed or wild type, cell growth assay) PMID:21444718
- png2 (chromatin modification family protein Png2): png2delta (deletion, cell growth assay) PMID:17450151
- pnk1 (DNA kinase/phosphatase Pnk1): pnk1-K269R (amino_acid_mutation, Not assayed or wild type, cell growth assay) PMID:22748672; pnk1delta11-48 (partial_amino_acid_deletion, Not assayed or wild type, cell growth assay) PMID:22748672; pnk1deltaKD (partial_amino_acid_deletion, Not assayed or wild type, cell growth assay) PMID:22748672; 1 more
- prl46 (Schizosaccharomyces specific protein): prl46delta (deletion, cell growth assay) PMID:32594847
- pso2 (DNA 5' exonuclease): pso2delta (deletion, competitive growth assay) PMID:30148840
- pst2 (Clr6 histone deacetylase complex subunit Pst2): pst2delta (deletion, cell growth assay) PMID:17450151
- pxd1 (protein Pdx1): pxd1delta (deletion, cell growth assay) PMID:25203555; pxd1delta302-348 (partial_amino_acid_deletion, Not assayed or wild type, cell growth assay) PMID:32692737; pxd1-PIP5A-delta(302-348) (amino_acid_deletion_and_mutation, Not assayed or wild type, cell growth assay) PMID:32692737
- rad13 (DNA repair nuclease Rad13): rad13delta (deletion, competitive growth assay) PMID:30148840
- rad16 (DNA repair endonuclease XPF): rad16delta (deletion, competitive growth assay) PMID:30148840
- rad26 (ATR checkpoint kinase regulatory subunit Rad26): rad26-F18A-DEE15,24A-KKRK203-206AAAA (amino_acid_mutation, Not assayed or wild type, cell growth assay) PMID:41729970; rad26-delta30-KKRK203-206AAAA (amino_acid_deletion_and_mutation, Not assayed or wild type, cell growth assay) PMID:41729970; rad26-F18A,DEE15A,DEE24A (amino_acid_mutation, Not assayed or wild type, cell growth assay) PMID:41729970; 2 more
- rad3 (ATR checkpoint kinase Rad3): rad3delta (deletion, cell growth assay) PMID:21098122
- rad9 (checkpoint clamp complex protein Rad9): rad9-T225C (amino_acid_mutation, Not assayed or wild type, cell growth assay) PMID:17515930
- raf1 (CLRC ubiquitin ligase complex WD repeat subunit Raf1/Dos1): raf1delta (deletion, cell growth assay) PMID:25795664
- rev3 (DNA polymerase zeta catalytic subunit Rev3): rev3delta (deletion, competitive growth assay) PMID:30148840
- rhp14 (DNA repair protein): rhp14delta (deletion, competitive growth assay) PMID:30148840
- rhp18 (postreplication repair E3 ubiquitin-protein ligase): rhp18delta (deletion, competitive growth assay) PMID:30148840
- rif1 (telomere length regulator Rif1): rif1delta (deletion, cell growth assay) PMID:22279046; rif1delta (deletion, cell growth assay) PMID:29774234
- rmi1 (RecQ mediated genome instability protein Rmi1): rmi1+ (wild_type, Overexpression, cell growth assay) PMID:40594858
- rnh1 (ribonuclease H Rnh1): rnh1delta (deletion, cell growth assay) PMID:29622660
- rnh201 (ribonuclease H2 complex subunit Rnh201): rnh201delta (deletion, cell growth assay) PMID:29622660
- rqh1 (RecQ type DNA helicase Rqh1): rqh1delta (deletion, cell growth assay) PMID:17307401
- rrp1 (ATP-dependent DNA helicase): rrp1delta (deletion, cell growth assay) PMID:19185548
- rrp2 (DNA translocase/ SUMO-targeted ubiquitin ligase E3): rrp2delta (deletion, cell growth assay) PMID:28552615; rrp2delta (deletion, cell growth assay) PMID:19185548
- rtf2 (DNA replication termination factor Rtf2): rtf2delta (deletion, cell growth assay) PMID:19416828; rtf2-1 (partial_amino_acid_deletion, Not assayed or wild type, cell growth assay) PMID:19416828
- rti1 (DNA repair and recombination protein): rti1delta (deletion, cell growth assay) PMID:32355220
- rtt109 (histone lysine acetyltransferase Rtt109): rtt109delta (deletion, cell growth assay) PMID:39878217
- saw1 (DNA recombination protein Saw1): saw1delta (deletion, cell growth assay) PMID:25203555
- sde2 (splicing regulator Sde2): sde2delta (deletion, cell growth assay) PMID:25795664
- set1 (histone H3-K4 methyltransferase Set1): set1delta (deletion, cell growth assay) PMID:25795664
- set9 (histone lysine H4-K20 methyltransferase Set9): set9delta (deletion, cell growth assay) PMID:24806815
- skb1 (protein arginine N-methyltransferase Skb1): skb1delta (deletion, cell growth assay) PMID:37237082
- slx8 (SUMO-targeted ubiquitin-protein ligase E3 Slx8): slx8-29 (unknown, Not assayed or wild type, cell growth assay) PMID:22730331
- smc5 (Smc5-6 complex SMC P-loop ATPase subunit Smc5): smc5-R587E,R619E (amino_acid_mutation, Not assayed or wild type, cell growth assay) PMID:28134253; smc5-W436A (amino_acid_mutation, Not assayed or wild type, cell growth assay) PMID:28134253
- smc6 (Smc5-6 complex SMC P-loop ATPase subunit Smc6): smc6-F528A (amino_acid_mutation, Not assayed or wild type, cell growth assay) PMID:28134253
- snt1 (Set3 complex SANT/Myb domain subunit Snt1): snt1delta (deletion, cell growth assay) PMID:25795664
- spd1 (ribonucleotide reductase (RNR) inhibitor): spd1delta (deletion, cell growth assay) PMID:25795664
- SPOM_SPAC1071.09C (putative DNAJC9 family protein): djc9delta (deletion, cell growth assay) PMID:39878217
- srs2 (UvrD subfamily ATP-dependent DNA helicase): srs2delta (deletion, cell growth assay) PMID:25795664
- swi1 (replication fork protection complex subunit Swi1): swi1-DDT-h2 (amino_acid_mutation, Not assayed or wild type, cell growth assay) PMID:22952839; swi1-DDT-h3 (amino_acid_mutation, Not assayed or wild type, cell growth assay) PMID:22952839
- swi10 (DNA repair endonuclease non-catalytic (ERCC1) subunit Swi10): swi10delta (deletion, competitive growth assay) PMID:30148840
- swi3 (replication fork protection complex subunit Swi3): swi3-E42 (amino_acid_mutation, Not assayed or wild type, cell growth assay) PMID:20967229; swi3-K47N (amino_acid_mutation, Not assayed or wild type, cell growth assay) PMID:20967229; swi3-N17I (amino_acid_mutation, Not assayed or wild type, cell growth assay) PMID:20967229; 4 more
- tel1 (ATM checkpoint kinase): tel1delta (deletion, cell growth assay) PMID:29851556
- tel2 (TTT co-chaperone complex LRR repeat subunit Tel2): tel2-S490A/T493A (amino_acid_mutation, Not assayed or wild type, cell growth assay) PMID:27935167
- tfx1 (translin family protein): tfx1delta (deletion, cell growth assay) PMID:18062930
- top1 (DNA topoisomerase I): top1-710 (unknown, Not assayed or wild type, cell growth assay) PMID:2849043; top1delta (deletion, cell growth assay) PMID:11030618; top1delta (deletion, cell growth assay) PMID:17307401
- tsn1 (translin): tsn1delta (deletion, cell growth assay) PMID:18062930
- ubc13 (ubiquitin-conjugating enzyme Ubc13): ubc13delta (deletion, competitive growth assay) PMID:30148840
- ufd1 (Hrd1 ubiquitin ligase complex subunit Ufd1): ufd1delta-Ct (partial_amino_acid_deletion, Not assayed or wild type, cell growth assay) PMID:22730331; ufd1-AAA (amino_acid_mutation, Not assayed or wild type, cell growth assay) PMID:22730331
- wdr70 (WD repeat-containing protein): wdr70delta (deletion, cell growth assay) PMID:27098497; wdr70+ (wild_type, Overexpression, cell growth assay) PMID:27098497
- wdr83 (WD repeat-containing protein): wdr83delta (deletion, cell growth assay) PMID:38673778
- wss1 (DNA repair WLM domain metallopeptidase Wss1): wss1delta (deletion, cell growth assay) PMID:32034465
- wss2 (ubiquitin/metalloprotease fusion protein): wss2delta (deletion, cell growth assay) PMID:32034465
- xlf1 (XRCC4-like factor xlf1): xlf1delta (deletion, cell growth assay) PMID:21931565
